# AK2

Organism: Homo sapiens
Source: miEAA, NPInter mature

microRNAs (68):
- hsa-miR-105-3p
- hsa-miR-106a-3p
- hsa-miR-106b-3p
- hsa-miR-1197
- hsa-miR-1264
- hsa-miR-1265
- hsa-miR-1276
- hsa-miR-128-3p
- hsa-miR-129-2-3p
- hsa-miR-130b-3p
- hsa-miR-142-3p
- hsa-miR-148a-3p
- hsa-miR-148b-3p
- hsa-miR-152-3p
- hsa-miR-17-3p
- hsa-miR-20a-3p
- hsa-miR-20b-3p
- hsa-miR-2114-3p
- hsa-miR-302a-3p
- hsa-miR-302b-3p
- hsa-miR-302c-3p
- hsa-miR-302d-3p
- hsa-miR-302e
- hsa-miR-31-3p
- hsa-miR-3119
- hsa-miR-3140-3p
- hsa-miR-3145-3p
- hsa-miR-3146
- hsa-miR-3202
- hsa-miR-323b-3p
- hsa-miR-335-3p
- hsa-miR-34c-3p
- hsa-miR-372-3p
- hsa-miR-373-3p
- hsa-miR-375-3p
- hsa-miR-377-3p
- hsa-miR-4271
- hsa-miR-4293
- hsa-miR-4324
- hsa-miR-449a
- hsa-miR-449b-3p
- hsa-miR-449c-3p
- hsa-miR-498-5p
- hsa-miR-499a-3p
- hsa-miR-512-3p
- hsa-miR-519a-3p
- hsa-miR-519b-3p
- hsa-miR-519c-3p
- hsa-miR-519d-3p
- hsa-miR-520a-3p
- hsa-miR-520b-3p
- hsa-miR-520c-3p
- hsa-miR-520d-3p
- hsa-miR-520e-3p
- hsa-miR-520f-3p
- hsa-miR-526b-3p
- hsa-miR-544b
- hsa-miR-549a-3p
- hsa-miR-551b-3p
- hsa-miR-577
- hsa-miR-607
- hsa-miR-621
- hsa-miR-628-3p
- hsa-miR-636
- hsa-miR-641
- hsa-miR-655-3p
- hsa-miR-93-3p
- hsa-miR-942-5p
